# positive regulation of SCF-dependent proteasomal ubiquitin-dependent catabolic process

Organism: Homo sapiens
Source: Gene Ontology annotations
Aspect: biological process
Evidence codes: IDA direct assay; IMP mutant phenotype

Any process that starts or increases the rate, frequency or extent of SCF-dependent proteasomal ubiquitin-dependent protein catabolic process, the chemical reactions and pathways resulting in the breakdown of a protein or peptide by hydrolysis of its peptide bonds, initiated by the covalent attachment of ubiquitin, with ubiquitin-protein ligation catalyzed by an SCF (Skp1/Cul1/F-box protein) complex, and mediated by the proteasome.

Genes annotated directly (3):
- SET (SET nuclear proto-oncogene): involved in, IMP PMID:40274799
- CCDC6 (coiled-coil domain containing 6): involved in, IDA PMID:41986709
- MTOR (mechanistic target of rapamycin kinase): involved in, IDA PMID:30171069

Identifier: GO:0062027
Parent terms: is a positive regulation of proteasomal ubiquitin-dependent protein catabolic process; is a regulation of SCF-dependent proteasomal ubiquitin-dependent protein catabolic process
Regulates: positively regulates SCF-dependent proteasomal ubiquitin-dependent protein catabolic process
